Organism: Mus musculus
Source: miEAA, miRTarBase mature

microRNAs (1):
- mmu-miR-425-5p

microRNA set: Bad
